# ZNF18

Organism: Homo sapiens
Source: miEAA, miRTarBase mature

microRNAs (7):
- hsa-miR-573
- hsa-miR-3616-5p
- hsa-miR-335-3p
- hsa-miR-425-5p
- hsa-miR-6802-3p
- hsa-miR-4670-3p
- hsa-miR-5195-5p
